# MP_INCREASED_MESANGIAL_CELL_NUMBER

Organism: Mus musculus
Source: MSigDB 2026.2.Mm, Mammalian Phenotype Ontology

increased number of the phagocytic cells in the capillary tuft of the renal glomerulus, interposed between endothelial cells and the basement membrane in the central or stalk region of the tuft

Members (28):
- Col4a5 (collagen, type IV, alpha 5)
- Cd2ap (CD2-associated protein)
- Cebpb (CCAAT/enhancer binding protein beta)
- Gadd45a (growth arrest and DNA-damage-inducible 45 alpha)
- Cfh (complement component factor h)
- Mta2 (metastasis-associated gene family, member 2)
- Lcat (lecithin cholesterol acyltransferase)
- Mark2 (MAP/microtubule affinity regulating kinase 2)
- Clu (clusterin)
- Syk (spleen tyrosine kinase)
- Pkhd1 (polycystic kidney and hepatic disease 1)
- Fas (Fas cell surface death receptor)
- Nfe2l2 (nuclear factor, erythroid derived 2, like 2)
- Traf3ip2 (TRAF3 interacting protein 2)
- Nos3 (nitric oxide synthase 3, endothelial cell)
- Was (Wiskott-Aldrich syndrome)
- Cfi (complement component factor i)
- Wt1 (WT1 transcription factor)
- Nphs1 (nephrosis 1, nephrin)
- Pja2 (praja ring finger ubiquitin ligase 2)
- Pkn1 (protein kinase N1)
- Col4a3 (collagen, type IV, alpha 3)
- Cd151 (CD151 antigen)
- Gdnf (glial cell line derived neurotrophic factor)
- Bsg (basigin)
- Kirrel1 (kirre like nephrin family adhesion molecule 1)
- Hprt1 (hypoxanthine phosphoribosyltransferase 1)
- Tnfrsf13b (tumor necrosis factor receptor superfamily, member 13b)

Exact source: MP:0011427
